Gene list: PMC1475650-pmed.0030169.sd002.xls-FU-ref-Gene Symbol STK36
Species: Homo sapiens
Database: Enrichr library Rummagene kinases
Study: PMC1475650
Set type: gene sets mined from supplementary tables of open-access papers
Resource: https://rummagene.com/

Genes (448):
ABCC8, ABCD2, ACOT13, ACP3, ACVR1B, ADAM12, ADAM7, ADAMTSL2, ADRA1A, ADRA1D, AGFG2, AIF1, ALAD, ALDH4A1, ALDH6A1, AMHR2, AMMECR1, ANKLE2, ANKRD17, ANKRD26, APBA2, APEX1, APOE, APOM, AQP7,
AQP7B, AQP7P3, ARHGDIG, ARID3A, ATP2A1, ATP2B2, ATP6V0A1, B3GALNT1, B3GAT3, BAAT, BAK1, BANF1, BAX, BCAS1, C2CD2, CACNA2D2, CAD, CADM1, CALR, CARM1, CASK, CASP1, CASP6, CASP9, CCDC85B,
CCNA2, CCNF, CCR5, CCR6, CCR7, CCR8, CD209, CD3E, CDC14B, CDC14C, CDC6, CDH17, CDK17, CDK4, CDON, CEMIP, CEP170B, CHAD, CLCNKA, CLCNKB, CLDN14, CLDN9, CLK3, CLPP, CNTN5,
COCH, COG4, COG7, COL11A2, COL9A1, COX7A2, COX7A2P2, COX7B, CPA2, CPSF4, CR2, CRHR2, CRX, CRYBG3, CSH1, CSH2, CSHL1, CTCF, CTRL, CXCR5, CYP1A2, CYP2E1, DAO, DBN1, DCBLD2,
DDC, DDIT3, DNAH7, DNPH1, DPYS, DTNA, DTNB, DZIP3, EDNRB, EFNA4, EFR3B, EIF1AX, EIF1AY, EIF2S1, EIF3I, ELF5, EMD, EML1, EPYC, ERGIC3, ERLIN1, ETV5, EVI2B, EXO1, EXOSC9,
F2RL1, F9, FARP1, FARP2, FBXL14, FBXL5, FBXW10, FBXW10B, FCGBP, FCGR3A, FCGR3B, FGD1, FGF12, FGF9, FPGS, GABRR2, GALE, GALK1, GATA2, GATD3, GCNT1, GH1, GH2, GIMAP5, GLRA3,
GM2A, GMFG, GNAO1, GNPDA1, GPKOW, GPR3, GSTT2, GSTT2B, GTPBP1, GUCA1A, GUCA1ANB-GUCA1A, GZMM, H2AC12, H2AC4, H2AC8, H2BC5, HAP1, HESX1, HHLA1, HLF, HNRNPL, HOXA5, HOXA9, HSD17B10, HSPBP1,
IFNA1, IFNA10, IFNA13, IFNA14, IFNA16, IFNA17, IFNA2, IFNA21, IFNA4, IFNA5, IFNA6, IFNA7, IFNA8, IFRD2, IGFBP2, IGFBP5, IKBKE, IL2RG, INHA, INSIG1, INSL3, IRAG2, IRF1, IRF5, IRGC,
ITGA9, IVNS1ABP, JRK, JTB, KAT8, KCNQ2, KCNS3, KEAP1, KHK, KIAA0753, KIAA0930, KIF17, KIF2A, KIF3B, KLK6, KLK8, KLRD1, KRT10, KRT17, KYAT1, KYNU, LCOR, LEPR, LETMD1, LMO7,
LPIN2, LTA, MAGEB1, MAGEB2, MAGEB4, MAN2A1, MAP2K7, MAPKAPK3, MATN4, MBTPS1, MC1R, MCC, MCCC2, MED12, METTL1, MLXIP, MMD, MMP14, MMP25, MPHOSPH8, MPPE1, MRPL12, MT1X, MT2A, MTMR2,
MTREX, MTX1, MUC3A, MUC3B, MXD4, MYB, MYL2, MYL4, MYOM1, N4BP2L1, N4BP3, NAALADL1, NAIP, NCOA6, NDRG4, NDUFA6, NEFM, NEMF, NEUROG3, NF1, NFAT5, NFATC2IP, NPFF, NPHS1, NR5A1,
NRF1, NRXN2, NT5C2, NTSR2, NUMA1, NVL, OLFML1, OPRM1, OTC, OVOL2, P4HA1, PAFAH1B1, PAPPA2, PAX2, PCYT1B, PDCD2, PDE10A, PDE4A, PDIA6, PDYN, PFKFB3, PHB2, PHF20, PHKG2, PHLPP2,
PHTF2, PIAS2, PIGA, PIGC, PIGH, PIGK, PIK3C2G, PITPNA, PITPNM1, PLCB4, PLP1, PLPPR4, POLB, POLR2C, POLR2G, POLR2J, POLR2J2, POLR2J3, POMC, POU1F1, PPP1R3A, PPP2R1B, PPP5C, PPP6R2, PRKCA,
PRKCD, PRM2, PRSS12, PRSS16, PRSS22, PSD, PSMB4, PTPN4, PTPN6, PTPRG, PTPRJ, RAB1A, RAD9A, RALGDS, RASGRF1, RASGRP2, RASGRP3, RBM17, RFX2, RHOBTB3, RIF1, RIPK2, RIPOR2, RNF113A, RO60,
RPA1, RPS15A, RPUSD2, RRAGB, RUNX1, RXRA, S100A4, SCN2A, SDR39U1, SEC16A, SERPINB7, SETBP1, SETDB1, SH3BP1, SH3GL1, SLC12A2, SLC15A2, SLC22A1, SLC22A14, SLC22A6, SLC28A1, SLC7A4, SMPDL3B, SNED1, SNTB2,
SORL1, SP100, SPDEF, SPINK5, SPP2, SPTA1, SRR, SSRP1, STK11, STK16, STK39, STX11, STXBP5L, SYK, TAF12, TBC1D12, TBX2, TCOF1, TGFBRAP1, TGM1, THOC2, THRA, TLN2, TMEM115, TNIP1,
TOP3A, TOP3B, TP63, TRA, TRAC, TREH, TREX2, TRIM13, TRPC1, TUB, TWF2, TYR, UBE2D2, UCN, UGT2B10, UGT2B11, UGT2B15, UGT2B17, UGT2B28, UGT2B4, UGT2B7, UHRF2, VAV1, VEGFC, VGF,
VGLL1, VILL, VIPR1, VWA5A, WDR82, WIPF1, WNT8B, ZBTB17, ZBTB25, ZFP36L1, ZFR, ZFR2, ZKSCAN8, ZMYND10, ZMYND8, ZNF169, ZNF263, ZNF324, ZNF324B, ZNF593, ZNF76, ZNF878, ZNHIT3
